Organism: Danio rerio
Source: Gene Ontology annotations
Aspect: cellular component
Evidence codes: IBA biological aspect of ancestor; IEA electronic annotation; ISS sequence or structural similarity

Genes annotated directly (3):
- abcd1 (ATP binding cassette subfamily D member 1): is active in, IBA | located in, ISS; IEA
- pex2: located in, IEA; ISS
- pex16: is active in, IBA | located in, ISS; IEA

Genes annotated directly: is active in, IBA | located in, IEA (4):
fis1 pxmp4 si:dkey-97m3.1 pex12

Genes annotated directly: is active in, IBA (6):
gnpat2, abcd4, gnpat, pex5lb, slc25a17l, slc25a17

Genes annotated directly: located in, ISS; IEA (4):
atad1a, atad1b, fndc5b, tmem35a

Genes annotated directly: located in, IEA (10):
abcd2, decr2, far1, hmgcra, hmgcrb, pex14, pex19, pex6, syt7a, syt7b

GO term: peroxisomal membrane
The lipid bilayer surrounding a peroxisome.
Identifier: GO:0005778
Synonyms: peroxisome membrane
Parent terms: is a microbody membrane; part of peroxisome
